Gene list: secretory trichome
Species: Homo sapiens
Database: Harmonizome dataset TISSUES Text-mining Tissue Protein Expression Evidence Scores
Description: Trichome that secretes a substance. (BRENDA Tissue and Enzyme Source Ontology, BTO_0003799)
Set type: tissue
Association: protein-tissue associations from automated text-mining of biomedical literature
Measurement: association by text-mining

Genes (39):
MKS1, TMEM216, TERF1, FAR1, FDPS, HPGDS, HMGA1, PMVK, EMX1, GUSB, SPEG, ABCC11, LINS1, FDFT1, CYP20A1, GGPS1, FRMD6, KLHL27, ACSS2, MVK, ADH4, GALK1, LRBA, ADH1B, HMGCR,
EEF1A1P6, NDUFAB1, DECR1, EEF1A1, MGAM, SCD, SERPINA6, MYB, POR, LGALS1, PTGS1, FASN, TXN, MNX1
